Hantaan virus B-1: curated Gene Ontology annotations
Source: UniProt-GOA
Evidence codes: ISS sequence or structural similarity

host cell Golgi membrane (cellular component, GO:0044178)
- GP (Envelopment polyprotein): located in, ISS

host cell endoplasmic reticulum membrane (cellular component, GO:0044167)
- GP: located in, ISS

host cell mitochondrion (cellular component, GO:0033650)
- GP: located in, ISS

host cell surface (cellular component, GO:0044228)
- GP: located in, ISS

virion membrane (cellular component, GO:0055036)
- GP: located in, ISS
